# amyloid precursor protein metabolic process

Organism: Homo sapiens
Source: miEAA, miRPathDB GO Biological process mature

microRNAs (9):
hsa-miR-144-5p hsa-miR-148a-3p hsa-miR-195-5p hsa-miR-199a-3p hsa-miR-205-5p hsa-miR-3175 hsa-miR-4700-5p hsa-miR-490-5p hsa-miR-6755-3p
